Set: GRB2
Species: Homo sapiens
Database: Harmonizome dataset Hub Proteins Protein-Protein Interactions
Description: growth factor receptor-bound protein 2. The protein encoded by this gene binds the epidermal growth factor receptor and contains one SH2 domain and two SH3 domains. Its two SH3 domains direct complex formation with proline-rich regions of other proteins, and its SH2 domain binds tyrosine phosphorylated sequences. This gene is similar to the Sem5 gene of C.elegans, which is involved in the signal transduction pathway. Two alternatively spliced transcript variants encoding different isoforms have been found for this gene. [provided by RefSeq, Jul 2008] (NCBI Entrez Gene Database, 2885)
Link: http://www.ncbi.nlm.nih.gov/gene/2885
Set type: hub protein
Association: protein-hub protein associations from aggregated protein-protein interaction data
Measurement: association by data aggregation

Genes (750):
A2M, ABI3BP, ABL1, ABL2, ABLIM1, ABLIM3, ABRAXAS2, ACAP1, ACKR3, ACTA1, ACTC1, ACTG1, ACTG2, ACTN1, ACTN4, ACTR2, ACTR3, ADA, ADAM10, ADAM12, ADAM15, ADRB1, ADRB2, AFF2, AGER,
AGT, AHSG, AIRE, AJUBA, AKAP6, ALAS2, ALK, ALOX5, AMBP, ANK2, ANXA2, ANXA6, AP1B1, AP2A1, AP2B1, AP2M1, AP2S1, AP4S1, APCS, APOH, APOL5, APP, ARAP1, ARHGAP17, ARHGAP32,
ARHGAP35, ARHGEF11, ARPC1A, ARPC2, ARPC3, ARPC4, ARPC5, ASAP1, ASAP2, ASB16, ASXL1, ATAD3A, ATP5F1A, AXL, B2M, BABAM2, BAD, BAZ2A, BCAR1, BCL2A1, BCLAF1, BCR, BICRA, BIN1, BLNK,
BPGM, BRCA2, BRD4, BRPF3, BTK, C21orf58, C21orf91, C6, CAD, CALD1, CAMK2D, CAPZB, CAST, CAT, CBL, CBLB, CBLC, CBR1, CCKBR, CCL5, CCM2L, CCR10, CD164, CD19, CD22,
CD247, CD28, CD2AP, CD300LB, CD59, CD72, CDC27, CDKL5, CDKN1B, CELF2, CELSR3, CEP152, CFH, CFL1, CFL2, CHRD, CHRM4, CHRND, CKAP5, CLPX, CLU, CLYBL, CNOT1, CNTFR, CNTNAP1,
CORO1B, CORO1C, COX6A1, CRK, CRKL, CRYBB3, CSF1R, CSF3R, CSN2, CTTN, CUTA, CYP4F2, CYTH2, DAB2, DAG1, DAPK3, DARS1, DBN1, DCTN1, DCTN2, DDX39B, DDX5, DDX6, DENND2B, DHX9,
DLD, DLG4, DLGAP1, DLGAP2, DLGAP3, DLGAP4, DLST, DLX4, DNAJA2, DNAJA3, DNAJB11, DNM1, DNM2, DNM3, DOCK1, DOCK3, DOK3, DRD3, DRD4, DROSHA, DTX1, DUSP15, DUT, DYNC1H1, DYNLL1,
ECHS1, ECT2, EEF1A1, EEF1G, EEF2, EFS, EGF, EGFR, EHMT2, EIF3D, EIF4A1, EIF4A3, ELK1, ELK3, ENO1, ENPP3, EP300, EPHA2, EPHB1, EPHB2, EPHB6, EPOR, EPPK1, EPS15, ERBB2,
ERBB3, ERBB4, ERRFI1, ESD, ESR1, ETV6, EXTL1, EXTL3, F2RL2, FABP1, FAM110A, FANCA, FASLG, FCGR2B, FCGR2C, FGFR1, FGFR2, FGFR3, FGFR4, FH, FHOD1, FLII, FLNA, FLNB, FLNC,
FLT1, FLT3, FLT4, FN1, FOXH1, FOXJ1, FRS2, FRS3, FSCN1, FTL, FUBP3, FUS, FYB1, FYN, GAB1, GAB2, GAB3, GAB4, GABBR1, GAD1, GAREM1, GC, GCDH, GHR, GMFB,
GNS, GPANK1, GPR45, GRB10, GRB2, GRB7, GRIN1, GRIP2, GRWD1, GSN, GSTK1, GSTM1, GSTM3, GSTP1, GSTZ1, GSX2, H1-0, H2AC18, H2BC9, H3C1, H3C12, H4C1, HADHB, HCLS1, HCN2,
HCST, HELZ, HIBCH, HIPK3, HMGN2, HMGN3, HNRNPA1, HNRNPA2B1, HNRNPC, HNRNPF, HNRNPH1, HNRNPH2, HNRNPK, HNRNPR, HNRNPU, HOXC8, HP, HRAS, HSP90AB1, HSPA1L, HSPA5, HSPA8, HSPB1, HSPD1, HSPG2,
HTRA1, HTT, ID4, IGF1R, IK, IKBKE, IL2RB, IL2RG, IL3RA, IL5RA, IL6ST, IL7R, ILF3, IMPDH2, INPP5D, INPPL1, INSR, INSRR, IPO7, IQGAP1, IRS1, IRS2, IRS4, ISG20L2, ITGA2B,
ITGA6, ITGB4, ITIH4, ITK, ITPR3, JAK1, JAK2, KCNB2, KCNH7, KCNN1, KCNQ1, KDR, KHDRBS1, KHDRBS2, KHSRP, KIAA1549L, KIF13A, KIF3A, KIT, KLKB1, KMT2B, KRT17, KRT18, KRT33A, KRT36,
KRT7, KRT8, LAT, LAT2, LAX1, LCP2, LEPR, LIMA1, LIME1, LMNA, LMO7, LRRFIP2, LRRK1, LUC7L2, LUZP1, LY6D, LY6G6F, LY9, MAP1A, MAP1LC3A, MAP2, MAP2K5, MAP3K1, MAP4K1, MAP4K3,
MAP4K5, MAPK1, MAPK12, MAPK14, MAPK9, MATR3, MCC, MED14, MED28, MEPE, MERTK, MET, MICAL1, MPRIP, MS4A2, MSI2, MST1R, MT-ATP8, MT-ND4, MTA1, MTA3, MUC1, MYBPC2, MYH10, MYH11,
MYH14, MYH9, MYL12A, MYL6, MYLK, MYO18A, MYO1A, MYO1B, MYO1C, MYO3B, MYO6, MYRIP, NADK, NAP1L5, NCKAP5, NCKIPSD, NEK8, NELFB, NEU3, NEXN, NF2, NFASC, NFS1, NFYB, NGFR,
NONO, NPM1, NR1H4, NR5A1, NTRK1, NTRK2, NUCLEOLIN, NXPH3, OCRL, OS9, OTUD5, P2RX7, PABPC1, PAG1, PAK1, PAK2, PAK4, PALM2AKAP2, PANX2, PAWR, PAX3, PBXIP1, PCMT1, PDCD6, PDCD6IP,
PDE6G, PDGFRA, PDGFRB, PDIA2, PDLIM7, PEX13, PHACTR2, PHGDH, PIK3AP1, PIK3C2B, PIK3CA, PIK3CG, PIK3R1, PIK3R2, PKM, PLCG1, PLCG2, PLD2, PLEC, PLS3, PLXNB1, PNMA2, PNRC1, POLD1, POLR1B,
POLR1D, POLR2A, POMP, PPIA, PPP1CB, PPP1R12A, PPP1R9B, PPP3CA, PPP3CB, PPP6R3, PRAP1, PRDX1, PRG4, PRICKLE3, PRKAB1, PRKAR1A, PRKDC, PRMT5, PRNP, PRRC2A, PRSS1, PSEN1, PSMD10, PSTPIP2, PTBP1,
PTK2, PTK2B, PTPN1, PTPN11, PTPN12, PTPN13, PTPN22, PTPN23, PTPN4, PTPN6, PTPRA, PTPRC, PTPRE, PTPRK, PTPRN2, PXN, RAB1B, RAB1C, RAB6B, RAB8B, RACGAP1, RAI14, RALGPS1, RAPGEF1, RAPSN,
RASA1, RBBP6, RBBP7, RBM33, RBP1, RBP4, RCC2, REPS1, REPS2, RET, RFC1, RGL2, RHOU, RIF1, RIMS1, RIMS2, RIN3, RIT1, RIT2, RNF10, RP1L1, RPL10, RPL12, RPL13, RPL18,
RPL18A, RPL21, RPL23, RPL23A, RPL24, RPL26, RPL27, RPL27A, RPL3, RPL30, RPL31, RPL35A, RPL36, RPL4, RPL7, RPLP2, RPP38, RPS11, RPS13, RPS14, RPS15A, RPS16, RPS18, RPS20, RPS23,
RPS25, RPS26, RPS28, RPS3, RPS3A, RPS5, RPS6KA1, RPS8, RPS9, RPUSD2, RRAS, RUVBL1, RUVBL2, RYR1, S100A6, SAFB2, SCARF2, SCIN, SELENON, SELL, SEMA7A, SERPINH1, SF1, SF3B4, SGCA,
SH2B1, SH2B2, SH2B3, SH2D1A, SH2D4A, SH3BP2, SH3D19, SH3KBP1, SHANK2, SHANK3, SHB, SHBG, SHC1, SHC2, SHC3, SHC4, SHKBP1, SHMT2, SHROOM2, SIGLEC7, SIT1, SKAP1, SKAP2, SLC1A2, SLC23A1,
SLC24A1, SLC25A3, SLC25A4, SLCO2A1, SMAD3, SMARCA5, SMARCC1, SMARCC2, SMARCD1, SMARCD2, SMARCD3, SMU1, SNAPC3, SNRNP200, SNRPD2, SNTA1, SNX12, SNX17, SNX3, SNX7, SNX8, SOCS1, SOCS7, SOS1, SOS2,
SP1, SPECC1, SPECC1L, SPEN, SPRY1, SPRY2, SPRY3, SPRY4, SPRYD4, SPTAN1, SPTBN1, SRC, SRP14, SRP9, SRSF10, SS18, SSBP1, STAMBP, STK32C, STK39, STRADB, SUV39H2, SVIL, SYK, SYN1,
SYNCRIP, SYNJ1, SYNJ2, SYNPO, SYP, TAL2, TAOK2, TCEAL8, TCERG1, TEK, TF, TFAP2A, TFAP2B, TFG, TGFBR2, TGOLN2, THRAP3, TLR9, TMOD3, TMPO, TNFRSF14, TNFRSF1A, TNK2, TNPO1, TOM1L1,
TP63, TPM1, TPM2, TPX2, TRAIP, TRAT1, TRIM39, TSC2, TSKS, TUB, TUBA1A, TUBA1B, TUBA4A, TUBB, TUBB3, TUBB4B, TUFM, TULP1, UACA, UBA52, UBASH3B, UBB, UBC, UBR4, UCK2,
UGDH, UGP2, USP53, USP6NL, USP8, VAV1, VAV2, VAV3, VPS13A, WAS, WASF1, WASF2, WASL, WDR1, WDR44, WIPF1, WIPF2, XRCC6, ZAP70, ZKSCAN3, ZNF274, ZNF311, ZNF32, ZNF587, ZNF7
